cellular aromatic compound metabolic process
Homo sapiens, miEAA, miRPathDB GO Biological process mature

microRNAs (238):
hsa-let-7a-3p hsa-let-7a-5p hsa-let-7b-3p hsa-let-7b-5p hsa-let-7c-3p hsa-let-7c-5p hsa-let-7e-5p hsa-let-7f-1-3p hsa-let-7f-2-3p hsa-miR-100-5p hsa-miR-101-3p hsa-miR-106a-5p hsa-miR-106b-3p hsa-miR-106b-5p hsa-miR-107 hsa-miR-10a-5p hsa-miR-10b-5p hsa-miR-1180-3p hsa-miR-1181 hsa-miR-1185-1-3p hsa-miR-1185-2-3p hsa-miR-1229-3p hsa-miR-1246 hsa-miR-1255a hsa-miR-1255b-5p
hsa-miR-125a-5p hsa-miR-125b-5p hsa-miR-1277-5p hsa-miR-128-1-5p hsa-miR-128-2-5p hsa-miR-128-3p hsa-miR-1296-5p hsa-miR-1301-3p hsa-miR-130a-3p hsa-miR-130b-3p hsa-miR-133a-5p hsa-miR-133b hsa-miR-135a-5p hsa-miR-138-5p hsa-miR-139-5p hsa-miR-141-3p hsa-miR-143-3p hsa-miR-144-3p hsa-miR-144-5p hsa-miR-145-5p hsa-miR-146a-5p hsa-miR-149-5p hsa-miR-153-3p hsa-miR-155-5p hsa-miR-15a-5p
hsa-miR-15b-5p hsa-miR-16-5p hsa-miR-17-3p hsa-miR-17-5p hsa-miR-181a-5p hsa-miR-181b-5p hsa-miR-181c-5p hsa-miR-181d-5p hsa-miR-182-5p hsa-miR-183-5p hsa-miR-185-5p hsa-miR-186-5p hsa-miR-18a-5p hsa-miR-190a-3p hsa-miR-192-5p hsa-miR-193b-3p hsa-miR-195-5p hsa-miR-196b-5p hsa-miR-198 hsa-miR-199a-3p hsa-miR-199a-5p hsa-miR-199b-5p hsa-miR-19a-3p hsa-miR-19b-3p hsa-miR-200a-3p
hsa-miR-200a-5p hsa-miR-200b-3p hsa-miR-200b-5p hsa-miR-200c-3p hsa-miR-200c-5p hsa-miR-202-3p hsa-miR-203a-3p hsa-miR-205-5p hsa-miR-20a-5p hsa-miR-21-5p hsa-miR-2110 hsa-miR-212-3p hsa-miR-214-3p hsa-miR-215-5p hsa-miR-218-5p hsa-miR-22-3p hsa-miR-221-3p hsa-miR-222-3p hsa-miR-223-3p hsa-miR-23a-3p hsa-miR-23b-3p hsa-miR-24-3p hsa-miR-25-3p hsa-miR-26a-5p hsa-miR-27a-3p
hsa-miR-27b-3p hsa-miR-296-3p hsa-miR-29a-3p hsa-miR-29b-3p hsa-miR-29c-3p hsa-miR-300 hsa-miR-301a-3p hsa-miR-301b-3p hsa-miR-302a-5p hsa-miR-30a-5p hsa-miR-30b-5p hsa-miR-30c-5p hsa-miR-31-3p hsa-miR-31-5p hsa-miR-3175 hsa-miR-3191-5p hsa-miR-32-5p hsa-miR-320b hsa-miR-320c hsa-miR-324-3p hsa-miR-324-5p hsa-miR-326 hsa-miR-329-5p hsa-miR-331-3p hsa-miR-339-3p
hsa-miR-33a-5p hsa-miR-342-3p hsa-miR-342-5p hsa-miR-34a-3p hsa-miR-34a-5p hsa-miR-34b-5p hsa-miR-34c-5p hsa-miR-361-5p hsa-miR-3611 hsa-miR-363-3p hsa-miR-367-3p hsa-miR-3680-3p hsa-miR-378a-3p hsa-miR-381-3p hsa-miR-3925-3p hsa-miR-3973 hsa-miR-410-3p hsa-miR-422a hsa-miR-423-3p hsa-miR-423-5p hsa-miR-424-5p hsa-miR-425-3p hsa-miR-425-5p hsa-miR-4262 hsa-miR-4278
hsa-miR-429 hsa-miR-4295 hsa-miR-4302 hsa-miR-4318 hsa-miR-4325 hsa-miR-4509 hsa-miR-450b-5p hsa-miR-452-5p hsa-miR-454-3p hsa-miR-4664-5p hsa-miR-4666a-3p hsa-miR-4671-5p hsa-miR-4693-5p hsa-miR-4712-5p hsa-miR-4762-5p hsa-miR-484 hsa-miR-488-5p hsa-miR-490-5p hsa-miR-491-5p hsa-miR-494-3p hsa-miR-495-3p hsa-miR-497-5p hsa-miR-503-5p hsa-miR-505-3p hsa-miR-505-5p
hsa-miR-507 hsa-miR-518c-3p hsa-miR-519a-3p hsa-miR-519c-3p hsa-miR-520d-5p hsa-miR-524-5p hsa-miR-541-5p hsa-miR-548ac hsa-miR-548at-5p hsa-miR-548d-3p hsa-miR-548e-5p hsa-miR-548n hsa-miR-550a-3p hsa-miR-557 hsa-miR-5571-5p hsa-miR-561-3p hsa-miR-5681b hsa-miR-5692a hsa-miR-582-5p hsa-miR-605-3p hsa-miR-607 hsa-miR-6076 hsa-miR-615-3p hsa-miR-624-3p hsa-miR-625-3p
hsa-miR-638 hsa-miR-647 hsa-miR-649 hsa-miR-6512-5p hsa-miR-652-3p hsa-miR-6716-3p hsa-miR-675-5p hsa-miR-6797-3p hsa-miR-6800-5p hsa-miR-6809-3p hsa-miR-6820-5p hsa-miR-6826-5p hsa-miR-6835-3p hsa-miR-6838-5p hsa-miR-6881-5p hsa-miR-6885-5p hsa-miR-6887-5p hsa-miR-6888-5p hsa-miR-744-5p hsa-miR-766-3p hsa-miR-770-5p hsa-miR-7844-5p hsa-miR-877-3p hsa-miR-877-5p hsa-miR-889-3p
hsa-miR-9-3p hsa-miR-9-5p hsa-miR-92a-1-5p hsa-miR-92a-2-5p hsa-miR-92a-3p hsa-miR-92b-3p hsa-miR-93-5p hsa-miR-935 hsa-miR-95-5p hsa-miR-96-5p hsa-miR-98-3p hsa-miR-98-5p hsa-miR-99a-5p
